ML178 Analog
Homo sapiens, Probes & Drugs

Targets (7):
- FFP: biochemical pActivity 4.3
- NPC1 (NPC intracellular cholesterol transporter 1): biochemical pActivity 5.2
- MAPT (microtubule associated protein tau): biochemical pActivity 4.8
- RORC (RAR related orphan receptor C): biochemical pActivity 4.7
- HPGD (15-hydroxyprostaglandin dehydrogenase): biochemical pActivity 4.5
- LMNA (lamin A/C): biochemical pActivity 4.8
- S1PR4 (sphingosine-1-phosphate receptor 4): cellular pActivity 6.54
